microRNA set: response to tumor cell
Species: Homo sapiens
Database: miEAA, miRPathDB GO Biological process mature

microRNAs (3):
hsa-miR-5706, hsa-miR-34a-3p, hsa-miR-4782-5p
